Organism: Drosophila melanogaster
Source: FlyBase phenotype annotations (phenotypic class, or the anatomical structure affected)

Genes whose perturbation gives this phenotype (9):
- apt (apontic): apt<03041> PMID:19282966
- Dfd (Deformed): Dfd<16> PMID:19282966; Dfd<unspecified> PMID:12202035
- mod (modulo): mod<L6> PMID:7813788; mod<L8> PMID:7813788
- cnc (cap-n-collar): cnc<EB6> PMID:7867505; cnc<VL110> PMID:7867505; cnc<VL70> PMID:7867505; 1 more
- bowl (brother of odd with entrails limited): bowl<4> PMID:8670819; bowl<1> PMID:8670819; bowl<3> PMID:8670819; 3 more
- btd (buttonhead): btd<XG> PMID:10830964; btd<XG> PMID:1974035; btd<XA> PMID:1974035; 2 more
- gcm (glial cells missing): gcm<N7-4> PMID:19282966
- ems (empty spiracles): ems<btd.PS> PMID:10830964; ems<1> PMID:19282966
- Ubx (Ultrabithorax): Ubx<hs.PG> (heat sensitive) PMID:1970762

Phenotype: embryonic mandibular segment
Any mandibular segment of the embryo.
Identifier: FBbt:00000163
Synonyms: mandibular lobe
Parent terms: is a mandibular segment; is a embryonic gnathal segment
Child terms with annotated genes: embryonic mandibular neuromere (1)
